positive regulation of epithelial to mesenchymal transition
Sus scrofa, Gene Ontology annotations

Any process that increases the rate, frequency, or extent of epithelial to mesenchymal transition. Epithelial to mesenchymal transition is where an epithelial cell loses apical/basolateral polarity, severs intercellular adhesive junctions, degrades basement membrane components and becomes a migratory mesenchymal cell.

Identifier: GO:0010718
Parent terms: is a regulation of epithelial to mesenchymal transition; is a positive regulation of cell differentiation; is a positive regulation of multicellular organismal process
Regulates: positively regulates epithelial to mesenchymal transition
Child terms with annotated genes: positive regulation of cardiac epithelial to mesenchymal transition (4)
Aspect: biological process
Evidence codes: IBA biological aspect of ancestor; IEA electronic annotation; ISS sequence or structural similarity

Genes annotated directly (6):
- CRB2 (crumbs cell polarity complex component 2): involved in, ISS (occurs in primitive streak); IEA
- DAB2 (DAB adaptor protein 2): involved in, IBA; IEA
- GLIPR2 (GLI pathogenesis related 2): involved in, IBA
- TGFB1 (transforming growth factor beta 1): involved in, ISS; IEA
- TGFB2 (transforming growth factor beta 2): involved in, ISS
- TGFB3 (transforming growth factor beta 3): involved in, ISS; IEA

Genes annotated directly: involved in, IEA (27):
LOC100152566, WWTR1, AXIN2, SNAI1, TBX20, SMAD2, RGCC, TWIST1, BMP2, FOXC1, MDK, BCL9L, CTNNB1, TCF7L2, BMP7, ALX1, COL1A1, PDPN, IL6, NOTCH1, LOXL2, FERMT2, KDM1A, MTOR, TGFBR1,
SMAD4, LEF1

Further genes annotated to more specific terms (2):
EMP2 ENG
